Transcription factor: FOXD3 (forkhead box D3)
Species: Homo sapiens
Database: ChEA3 tissue library, innate immunity
Content: genes co-expressed with the factor in samples of this tissue

Co-expressed genes (300):
TPRX2, SSXP10, MYH1, RPL23AP80, IL31, ZKSCAN8P2, HOXC13, RP11-11A9.1, NPIPB7, IRS4, MYH2, SOST, VN1R13P, TNFRSF10D, RPSAP44, PCDH19, SLC25A52, UCP1, COX11P1, KRT18P17, HAO2, BHLHA15, HCG4P8, WASHC2A, POU1F1,
SNAPC1, NAALAD2, RNFT1P3, FNDC7, HSFY3P, HMGB1P20, PYY, AC010731.4, TRIM64, GET4, RP11-358N4.6, ANKRD26P1, SLC24A3, RP11-69M1.4, GAST, TRIM75, PTGES, KRT8P11, MRPS31P2, OIT3, TEKT1, RP11-3L10.2, WNT11, KRT18P21, CEP162,
MAGEA6, WASHC2C, TBCAP3, TMEM132A, NPY1R, OR5AU1, ATF4P3, CTB-134H23.2, CFAP20, TRIM64EP, NUTM2F, LGR5, MRPS15P1, ATF4P4, GHC-602D8.2, AC011530.4, ACKR3, ELOVL4, RNASEH1P1, SRD5A2, GRIN2C, QSOX1, TUFT1, OLFM5P, CYP2U1,
LRRC31, AP000445.2, RP11-358N4.5, CXCL6, ATOH7, TRIM55, CLDN2, OR6E1P, GOLGA6A, TPTE2, RP11-472G23.3, PIWIL2, AFF4, C1QTNF1, CREBRF, PASD1, PLA2G12B, ANKRD31, AC006486.9, ZBTB2, CAMSAP3, ERAS, OVOL3, CD300E, GPRC5C,
FOXJ1, IP6K3, SLC25A20P1, NDST1, HNRNPCP1, PDPN, RP11-2C24.5, MUCL1, BAAT, RP11-35N6.6, PTP4A2P1, HSPH1, IQCJ-SCHIP1, FGF2, YTHDF3, CEP85L, CA12, PPM1D, ARL5AP3, KCTD8, AC017104.4, LATS2, GPR32P1, YTHDF1, IMPG1,
OPALIN, EDA2R, MT1F, PWWP3B, DNAJA1, POLR2A, NPIPB6, TINCR, NTF6A, CFAP53, CFAP210, LIN52, CD82, SESN2, CUL3, ESX1, SNX16, S100A14, RAI2, EVPLL, HSP90AB2P, SPPL3, DNAJA1P6, C2orf66, CXCL5,
VXN, MAP1LC3A, SNIP1, MYH4, RP11-552E4.3, RPS15AP36, CTD-2666L21.1, RP11-104H15.12, RAPGEFL1, TTC41P, SLC39A8, AMPD1, HSD11B2, RP11-347C12.3, KLHL15, ALKAL1, DADB-110M10.7, XXBAC-BPG32J3.19, ADAMTS20, AP000648.6, KREMEN1, LMTK2, FGF18, ARSH, BEST2,
RRN3, GAGE10, NPAS4, MAGEB17, PCF11, B3GNT3, PUM1, TOGARAM1, HSPA6, GLYR1, RP11-313I2.7, AQP10, MT1H, SOCS5, BTN1A1, CRKL, SPDYA, PCDHAC1, ZNF322, CH17-478G19.2, NCR1, RRAGC, CLEC4E, TMPRSS9, GNA14,
HSPA4, RP4-791K14.2, SPACA4, AKAP17BP, HSD3BP2, CCNG2P1, CCDC144NL, JPH1, CRISPLD2, ENTPD3, A4GALT, FABP12, TAF7L, RP11-50D9.4, CATSPER4, RSRC2, PLK2, RP11-131O15.2, RP11-561N12.8, RP11-849F2.7, KRTAP5-1, C1orf116, AC022182.2, RP11-14I17.1, MEX3C,
RP11-241I20.4, TGM4, ADAMTS14, GJC2, KCTD4, RMND5A, CDKL4, ALX1, SLC11A1, IKZF5, LRRC9, IGFN1, CRY1, SEMA4B, GOLGA6B, STAG1, USP30, RP11-345J4.3, CLEC4D, NOP56P3, PKD1L3, GRTP1, UBQLNL, RP11-40H19.1, KRT23,
ODF4, THAP1, AC018804.6, VSX2, WIF1, NPPC, TMEM158, NDP, SOX3, DNAH10, CTD-2207O23.10, SLC6A15, DLX2, LRRC38, ZNF721, RP11-114H24.2, GAL3ST1, ATG14, TRPC7, OOSP1, NPIPB9, MT1G, LYPLA1P1, MT1M, GUCY2C,
H2BC12L, SRPX2, OR7E136P, HRK, GDF9, SMUG1P1, RANP4, ZSWIM4, ATP6V1C1, ARHGAP42P1, SCAND3, TNFAIP6, METTL21C, KIAA0753, JMY, BEND3P3, NR2E1, SOCS5P3, UBR1, TLX2, GARIN1A, ELOVL3, NPTN, RHEBP2, IP6K1
